abdominal obesity-metabolic syndrome
Danio rerio, Alliance of Genome Resources disease annotations

A syndrome that is characterized by abdominal obesity, blood lipid disorders, inflammation, insulin resistance or full-blown diabetes, and increased risk of developing cardiovascular disease.

Identifier: DOID:0060611
Parent terms: is a autosomal dominant disease; is a Metabolic Syndrome; is a Abdominal Obesity
Child terms with annotated genes: abdominal obesity-metabolic syndrome 3 (1); abdominal obesity-metabolic syndrome 4 (1); abdominal obesity-metabolic syndrome 1 (12)
Evidence codes: IEA electronic annotation

Associated genes (11):
- acsm3 (acyl-CoA synthetase medium chain family member 3): implicated via orthology, IEA based on Acsm3 (Mmu)
- gucy2ca (guanylate cyclase 2Ca): implicated via orthology, IEA based on Gucy2c (Mmu)
- gucy2cb (guanylate cyclase 2Cb): implicated via orthology, IEA based on Gucy2c (Mmu)
- lepa (leptin a): implicated via orthology, IEA based on Lep (Mmu)
- lepb (leptin b): implicated via orthology, IEA based on Lep (Mmu)
- neil1 (nei-like DNA glycosylase 1): implicated via orthology, IEA based on Neil1 (Mmu)
- pparg (peroxisome proliferator-activated receptor gamma): implicated via orthology, IEA based on Pparg (Mmu)
- ppargc1a (peroxisome proliferator-activated receptor gamma, coactivator 1 alpha): marker via orthology, IEA based on Ppargc1a (Rno)
- prkci (protein kinase C, iota): implicated via orthology, IEA based on Prkci (Mmu)
- sirt3 (sirtuin 3): implicated via orthology, IEA based on Sirt3 (Mmu)
- slc2a9l2 (solute carrier family 2 member 9, like 2): implicated via orthology, IEA based on Slc2a9 (Mmu)

Further genes annotated to more specific terms (12):
ela2l, zgc:153993, lpla, dyrk1b, baxa, fas, atp2a2a, hsd11b1la, tp53inp1, enpp1, tmem18, bcl2a
